PMC3281071-pone.0031229.s003.docx-0-Table S3 Top 50 Up- And Down-Regulated Novel Isoforms In Thrombin Treated HMVEC Cells
Homo sapiens, Enrichr library Rummagene signatures

Study: PMC3281071
Set type: gene sets mined from supplementary tables of open-access papers
Resource: https://rummagene.com/

Labelled up (72):
ABCC3, AGO2, ALG9, ANO7, BRCC3, CCDC24, CEACAM1, CEACAM5, CEACAM6, CEACAM7, CENPE, CIRBP, COL4A6, CSNK1A1, DMXL1, DNAH5, E2F6, FANCD2, FBN2, FBRSL1, FKRP, GABBR1, GAK, GNB1, HAUS3,
ICAM4, IFT140, ITFG2, JPT1, KAT6B, LRRC66, MARCHF7, MCAM, PHF21A, PLXNA3, PSG1, PSG3, PSG4, PSG6, PSG7, PSG8, PSG9, PTBP2, PTPRB, PTTG1IP, PXDN, RAB43, RBMX, RMI1, RNF217,
RPS3, RTN4, SEC16A, SEL1L3, SELE, SET, SETSIP, SFPQ, SLC25A14, SLC38A7, SPTBN2, TNFRSF9, WDR26, YEATS2, ZDBF2, ZMYM2, ZNF202, ZNF341, ZNF518A, ZNF692, ZNF846, ZSCAN25
